Organism: Homo sapiens
Source: ChEA3 tissue library, pancreas
Content: genes co-expressed with the factor in samples of this tissue

Co-expressed genes (300):
HERPUD2 ASB7 MID2 KBTBD4 ATE1 ZNF197 ZNF140 FASTKD5 SNIP1 ZBTB6 CDKN2AIP SPOPL ZNF607 ZRANB1 EFL1 ATAD1 HNRNPH2 UNC119B MATCAP2 MRPS31P4 SAMTOR GABARAPL1 SPTY2D1 IST1 EAF1
ZFP37 MOAP1 PDCL RAB5A ZNF143 M1AP ZNF792 TMEM167B KPNA3 SLC15A4 STX12 ARMC2 ABHD17B BTBD10 CTD-2666L21.1 WDR82 PCNP UBAP1 RBM27 SP4 IPMK FBXO21 CDC14A HFM1 RP11-301M17.1
CDC42 LRRC8B CDR2 MTMR12 NPM1P47 CASP3 C5orf47 PRMT9 SLC71A1 RC3H2 AKIRIN1 TRIM23 PPP3CC LYSMD3 RAB30 VWC2L ZNF24 BLTP3B C9orf72 RAD23B TAF7 TBC1D15 MTRF1L ABHD13 SCYL2
OTUD1 SMAD5 ZNF502 ANKRD42 ZNF816-ZNF321P DAZAP2 BPIFC BRAP DNAJB14 POLR2M GABPA SECISBP2L CRY1 OPTN GTF2B CSDE1 CMTM6 RSBN1 RP11-731C17.1 TMEM170B LSM14A FAAH2 RPL7AP28 MORF4L1 UBQLN1
RP11-777F6.3 SLC39A12 METTL14 HIPK1 YIPF7 DRC2 UPRT EIF4B SAMD8 ZNF317 SCAF8 TIPARP ATXN7L3B BBS4 CATSPERE BTBD8 WDR47 MSANTD4 SETD7 RTCB KIAA1191 SARAF SUCO PTCHD3P1 TMBIM6
SLC35D3 ABI1 SLC31A1 RP11-411B10.4 TMED2 ZSCAN32 WAPL NEIL2 KBTBD8 FBXO38 KIAA0232 FHIP2A ZNF45 MAPK6 RNF38 SMARCE1 CLPX TP53BP2 ZNF398 DCUN1D1 AKR1C8 BRAFP1 HBP1 ZNF155 RNF10
RPS9P1 ZBTB39 LIG4 ARMCX5 ACTG1P1 CAPN7 AC004159.1 RPL23AP93 AZI2 ZSCAN12 PITHD1 MSL2 FBXO7 ZNF134 GCC1 PLEKHF2 PRDM4 PTBP3 ZNF267 TBC1D9 SNX2 ISCA1 ZNF304 SNX30 ZNF136
RP11-193I22.2 GTF2A1 OR2C3 MTM1 ZNF622 LLNLR-285B5.1 RPL30P6 ARPP19 WDR95P PPM1A DYNC1I1 BZW1P2 OR13A1 CDK8 CFAP210 ZNF410 RP11-18M17.1 YME1L1P1 IGLV7-46 RP11-472G23.3 SEC24A RLF SERINC4 LONRF1 GNA13
HIGD1A G3BP2 BBS7 RNF13 IGHVII-30-1 RPS17P11 RP11-408E5.4 GHITM RPL36P20 DKKL1P1 MRPS16P1 RP11-386B1.1 CCDC169-SOHLH2 RPRD1A SNX25 HIPK3 AC000077.2 CAB39L ZNF510 ABHD5 USP38 ENO1P1 AC125232.1 IFT70A RP11-533F5.2
PABPC1P6 ZNF354C RAPGEF2 AAGAB TBK1 FRG2IP DYRK2 COPS2 BBS12 RP11-184B22.2 ATF4P3 RNF11 ASNSD1 RP11-1365D11.1 PGGT1B MPP7 GYG1 CASP12 DNAI7 ZNF823 ZNF25 GPBP1L1 TOP2B TAPT1 TBCEL
RFX3 FBXL5 MIX23P2 PABPC1P13 AIFM1P1 RANBP6 ATG4A MINDY3 TENT4B RP5-862P8.3 KDM4C TESK2 PNRC2 HLA-DPA2 UBE2W ANKRD13C ANKMY2 OTOP1 RAB8B DUSP16 YTHDF3 ZCCHC3 CBLL1 RMND5A ZNF654
PPP4R2 PTPN11 STAM GPBP1 C2orf69 FYTTD1 RP11-477E3.2 UBE2J1 HNRNPC MIER3 HNRNPK YBX1P5 FBXO30 CYLD LMBRD1 GNPDA2 FDPSP5 CDRT15P10 RP11-182I10.2 PJA2 RHOA BMAL1 TNNI3K AP4E1 KRT8P34

Transcription factor: TRAFD1 (TRAF-type zinc finger domain containing 1)
